Organism: Mus musculus
Source: Enrichr library ENCODE TF ChIP-seq 2015
Set type: target genes near binding peaks of a transcription factor in ChIP experiments
Resource: http://genome.ucsc.edu/ENCODE/downloads.html

Genes (1429):
Gm14207 Usp50 Scrn2 Crbn Lix1 Sirt7 Psmd11 Sp110 Ybx2 Lrrc3c Lrrc45 Pcdhb16 1700084E18Rik Scgb1c1 H4c1 Cd320 Jak2 Gm4961 Ubl3 Gadd45b Col12a1 Hes1 Nhp2 Rab11fip4 Cs
Phlpp1 St3gal5 H1f2 Hic1 Ifngr2 Ociad1 Lgi4 Gm9920 Gata3 Arl4a Il6ra Cox6a2 Ywhae Zfta Prkcd Lif Sorcs2 6030440G07Rik Tspyl1 Gm19897 Snapc5 Slc25a45 Megf8 Asic1 Vgll4
Ercc1 Nr6a1 Plbd2 Tlr1 Sec16b Sort1 Slc22a23 Mical3 Tspan18 Ang4 Grn Cbx8 Morn3 Sart3 1600029I14Rik Mir295 Morn2 Setd1a Cxcl3 Hnrnpm 1700069L16Rik Pde12 Tex264 Adamts8 Hsd17b6
Tmem95 Cdc42bpg Garin1a Rgs9 Ndufaf6 Blcap Fchsd2 Ahcyl1 Pik3r1 Gprc5b Hk1 Marcks Fxyd3 Plcd3 Mc5r Btbd9 Arhgef17 Gdf2 Ssbp4 Mafb Ache Atg13 1700030N03Rik Scnn1g Cnih4
Eno1 Pdxdc1 Scn2b Tmem229b Pik3ap1 Hsd3b7 Zfp598 Mttp Il6 Tctn1 Orai1 Acvr1b Rtn2 Commd7 Tgfb1i1 Kctd16 Rtf2 Vps18 Hook2 Amn Lrrc8a Ccdc9b Cdk6 Mir5131 Mnd1
1810010H24Rik Mllt10 Sdc4 Lgr6 Snai1 Timm9 Med13 Kmt5a Nr1i2 Cers2 Zfp729a Myog Mterf1a Cenpc1 Golgb1 Hgfac Pofut1 Ccdc42 Pcyt1a Gm10684 Man1a Phyh Ccdc71l Apmap 1700072B07Rik
Gng3 2410124H12Rik Or2y8 Calcb Pik3c2b Wdr19 Zfp663 Slc75a1 Atp7a Itpk1 C1ra Rbm17 Ppp1r42 Ilf3 Pmm1 9530026F06Rik Zfp428 Vps51 Arl8b Tsc22d2 Ugcg Wnt7b Dusp16 Kmt2b Coxfa4l2
Cyp2w1 Adora2b 1700007F19Rik Zfp703 Eme2 Matn4 Zfp786 Pdxp Nrp2 Orai3 Ndor1 Trappc3 Cxcr4 Mgrn1 Ncbp2as2 Ube2e1 Mylpf Spred1 Mterf1b Vma22 Gadd45g Gm4925 Cd96 Cfap299 Tent5a
Sfswap Cd300lg Ankrd37 2310015A10Rik Niban3 Gm20753 Syn3 4933421O10Rik Gtf3c6 Accsl Afg2b Gm5544 Abtb3 Rbm3 Stox1 Dctpp1 Rbm43 Mirlet7b Asgr1 Mxd3 Abhd12 Col9a2 Mst1r Adcy9 Mir3058
Bloc1s5 Ankrd2 Tmsb15b1 Phf8 Fut7 Lyzl6 Gm2109 Ptgr1 Srrt Tigd2 Gimap8 Myh4 Dhx57 Crh Rhox13 1700025N23Rik 4930432J09Rik Klf13 A630001G21Rik Sorbs2os Ppp6r2 Hipk1 Foxs1 Bambi-ps1 Nufip1
Pdzd9 Nme1 Gm8234 Tmem94 Dnajc27 Tgfb3 Gnpda1 Ltb Dact3 4933406C10Rik Tmem203 Cd24a Ube2j1 Ppy Gbp2 Mettl2 Scn3b Dusp3 Islr2 B3galnt1 Aadat Lrrc15 Nxph1 Alcam Pcdhgb8
Rps6ka5 Eef2 Tango2 Pold1 Rbm28 T2 Mir338 Adam6b Cfap77 Gimap5 Amdhd1 Gm12070 Clec2i Fads6 Col1a1 Ccdc83 Irak2 Phb2 E330013P04Rik Poc1a Hoxa3 Bahd1 Gm1720 Apeh C330022C24Rik
Slc25a37 Sh3glb1 Puf60 Ap5b1 Ccdc88c Fam167b Ppia F3 Impact 4930543E12Rik Plekhg5 B4galnt1 Prkcb Ccdc124 Socs1 Gm6525 Prss32 Npr1 Armc8 Stra8 Meak7 Klc2 Pcgf5 Arhgap26 Txlnb
4930412C18Rik Wnt1 Coxfa4l3 Tekt5 Slc6a8 Trib1 Nfx1 Nfatc4 Lrrc24 Gclc Fndc8 1700001L05Rik Tshr Pear1 Rps6kc1 Cebpd Vwa8 Tnk2os Abca15 Csnk1a1 Tmem250 Spc24 Vegfa 4933422A05Rik Ccdc38
1810014B01Rik Lin9 Trim34a Mir2137 Mir23a Cemip Trappc5 Sipa1l1 2610005L07Rik Armc7 Vmn2r29 Atl1 Sccpdh Ltbp4 Pigk Pfn4 Mir3074-2 Cpt1a Basp1 Adam5 Ehd3 Abca1 Mir5130 Jade2 Stag1
Ddx5 Gatb Fndc3a Sos2 Nucks1 Cd7 Tsen2 Adap1 Flnb 2310040G24Rik Rai1 A830019L24Rik Atp2a3 Gbp3 Mcmbp Artn Srsf3 Fyttd1 Clu Atl2 Acod1 Gypa Tra2b Mir1199 Castor1
Lsm11 Mapkapk3 Pld2 Gpx8 Lemd3 Gcg Pcp4 Ankle2 Vmn1r20 Gng8 Tnfrsf11b Gtf3c5 Trim65 Tyk2 Zdhhc17 Spata20 Klhl24 Eif4g2 Efnb1 Gm16853 Cnnm2 Pigv Kif26a Ramp1 Plxna1
Rad51d Nhlrc2 G630025P09Rik Sh3pxd2a H1f1 Hbq1b Spata3 Chrm5 Tmem158 Cyp17a1 Pxn Ceacam1 Gimd1 Junb Ralgds A330040F15Rik Map4k5 Paf1 Carhsp1 Dera Bola1 Lbh Scd2 Parp3 Klf4
Gpalpp1 Cntrl Pkn2 Zfp52 Speer4cos Itga8 Elmo1 Spry4 Zfpm1 Rsad1 1600014C23Rik Trp53inp1 Dipk1a Arhgap35 Mir449b Insyn2b Cyb561 Padi2 Chct1 Rpgr Rmdn3 Fam220a Aipl1 Metap1d Sfr1
Mad1l1 Chd3 Hoxc10 Clasp2 Usb1 Luc7l3 Plekho2 Mir3100 Setd6 Acvr2b Gna14 Sost Zfp639 Pinx1 Mir24-2 Gm13807 Adgrb2 Cfd Fhod3 Klf6 Grm8 Snapin Etnk1 Ndufaf4 Lrrc32
Faap20 Fibcd1 Slfn9 Ptpn1 Klhdc9 Crat Or2c1 Zfp652 Harbi1 Ccdc73 Hsd17b14 Grcc10 Zc3h6 Eno1b Pitpnc1 Pepf 1700022H16Rik Grin2c Grpel1 Ptpru Gm17762 Smim11 Amz2 Ints14 Sack1h
Mbd1 St6gal1 Ryr1 Tnp2 Mtx1 Med29 Mertk 2010204K13Rik Plagl2 Prrc2a Fmnl3 Rflnb Prkcsh Zng1 Stk24 Wnt9a Gcc1 Nectin2 B3gnt7 Fgf7 Cibar2 Tspan14 Idh2 Ddah2 BC024582
Nufip2 Gsk3a Clcc1 Reep4 Drc3 Gpbp1l1 Dnd1 Cmc1 Kcnh1 Sik2 Bcl2 Edn1 Mfsd11 Cox17 9330175M20Rik Abtb2 Mir3960 Sh3kbp1 SIGLEC5 Samd4 Jun Itga4 Rrbp1 Arid3a Mir200c
Vmo1 Mppe1 Upk1a Adamtsl5 Elob Adamts19 Kctd11 Morf4l1 Six5 Celf1 Rufy4 Dlx3 Nherf1 Tmem42 St3gal1 Dip2b Ccr10 Igsf8 Eml2 Ferry3 Slc44a4 Rasgef1c Tsc22d3 Cdc6 Setbp1
Tomm5 Lsm2 1810034E14Rik E030013I19Rik Rbm4b Vezt Ascl5 4933432I09Rik Plcg1 Cars2 Scarb2 Mrpl4 Arid5b Itga3 Alk Runx2 Alpl Myof Reps1 Gnb1l Pkn3 Ankrd39 Adprs Dgkz Slx9
9330179D12Rik Timm22 Med27 A730043L09Rik Dlx2 Polq Arl10 Rbm3os Cdk5r1 Cirbp Zbed5-ps Gm16897 Fbxl22 Qtrt1 Nppc Pyurf Mat2b Mc3r 1700003M07Rik Erlin2 Tmem176a Gpr108 Csf3 Adamts7 Nme8
Emg1 Or10n1 Sema6a Sh3bp5 Fabp12 Gnptab 5730420D15Rik Socs2 Cbarp Dazl Ftx Asb4 Rhoc Sco2 Atoh8 Ptp4a3 Mcm5 Rasip1 Tor2a Cplx2 Abcc4 Cabp2 Muc1 Rbm46 D330050G23Rik
Gm16998 Lyrm7 Cdip1 Ttc19 Ankrd6 Atp6v1e1 Marcksl1 Zbtb7b Fh1 Wdr18 Atp5f1d Kpna1 Glt6d2 Kdelr1 Ltbp1 M6pr Fbp2 AA388235 Fas Tubb2a Nuf2 Nfil3 Idnk Ddx51 Ntrk1
Slc2a4 Bcas2 Man1b1 Tpm1 Hcrt Wnk1 Nsg2 Prdm1 Catip Pcnx4 Adprhl1 Ifit2 Atp6v1g2 Hpse Bsnd Steap1 Alkbh7 Fam187b Ackr3 Nog Epha4 1600020E01Rik Igfbp4 Zfp251 Sox6
Nckipsd AI413582 Bcr Brpf1 Stat6 1700016H13Rik Rtl9 Fam3c Nxnl2 Ctnnb1 Ptk2b Snhg18 Snx18 Samd9l Prorp Myc Timd5 Gnai3 Pou2f2 Rxfp3 2010003K11Rik Ccl1 Bbs10 Mrpl39 Gbp4
Spag5 Nanos1 Tmem163 Clk1 Noc4l Igfbp5 Cimip5 Gm4890 Cep70 Tinf2 Rnf166 Cnpy1 Cyren Kcnb1 Rfwd3 Cfap97d1 Tmem220 Tanc2 Rimbp3 Usf2 Lpar1 A430033K04Rik Cdk2ap2 Ifng Fam53b
Psmc3 Flot1 Ms4a1 Pcf11 Atp6v0e2 Dynlrb1 Kcnh4 Bivm Best1 Hoxa10 Kdm6b Insrr Fam228b Pias3 Uqcc2 Dusp23 Ppp1r37 Slit3 Cep44 Spns1 Gm3336 Cntfr P2rx1 Mir5107 Pold4
Htra2 Fbxo8 Col14a1 Cbr3 Hs3st3b1 Spred2 Spen Fanci Lrrc1 Btbd17 Csnk1d Pts Dock8 Npl Scn5a Ank3 Samd5 Inpp5k Dhx58 AW495222 Pigyl 4931408D14Rik Zfp771 Clec2m 9330175E14Rik
Als2 Brf1 Has2 Zyx Gm13031 Aup1 S1pr3 Ptpre Zswim7 IL1F9 Vta1 Mir499 Urad Wac Cnmd Tekt4 Slc6a9 Gnl3l Mir2861 Etv1 Ntn5 Gm5820 Tmem134 Scn3a Mrpl53
Elf4 Dhrs3 C030006K11Rik Egr1 Thbs1 Reep2 Gm10825 Klf1 1700049E22Rik R74862 Mir293 Tmem102 Lpcat3 Cmss1 Rnf215 Fes Bscl2 Irf7 Csk Cebpe Trib2 Hoxd3os1 1600029O15Rik Notum 2010010A06Rik
Sil1 Tmsb15l Pom121 Sp140l2 Mrpl16 Hnf1b Rab13 Sat1 Tmem247 Msra Rtn4rl1 Carmil1 Inka1 Mmaa Coq2 Ppp2r2a Scara5 Acss2 Decr2 Nme3 Prcp Ppfia4 Irs2 Tsen54 Cul4a
Or52z1 Caskin2 Sumo2 Traf5 Spsb1 Csgalnact1 Gcsam Skic8 Arhgap45 Gmnc 1700025B11Rik Hapstr1 Pisd-ps1 Mir141 Akap8l Zfp777 Parm1 Slc30a1 Rnf43 Cd6 Glipr2 Nectin1 STRA13 Zfp1004 Fam89b
Fjx1 Midn Ncbp2 Rab30 Dnmbp Abraxas1 Npbwr1 Dusp6 Patz1 Ablim3 Luc7l2 Fgd6 Enho Gm8439 Hoxd12 Pitpnm1 Cited2 Glod5 Rcc1 Adprh Tmem44 Dtx4 Dclre1a Gucy1b2 Serpina3i
Slc6a4 Msantd1 Whamm Gars1 Stum Uqcrc1 1700030A11Rik Marchf5 Telo2 Slc39a13 Zfp868 Mir449a Sema5a Nudt17 Ppm1n Mapkapk5 Ehd2 Raf1 Arf6 Dnmt3b Hes5 Gata3os Zswim6 Ptgs2os Yy1
L3mbtl3 Dgcr6 Rpl11 Rab27a Acbd4 Ggcx Tfeb Il10rb Syngr1 Tmed2 Efna4 Ankrd33b Tesk2 Slc33a2 Smarce1 Rab10os Kcnk13 Mex3b Slc52a3 Pisd-ps2 Trex1 Nras B4galt7 Acaa1b Tas1r1
Slc35b2 Chtop Sh3rf3 Chsy1 Fam178b Serpinb9 Gpaa1 Rasl10a BC039771 Tspan1 Nelfa Ugdh Dusp4 Ggt7 Tmem191 Tmem222 Ptprf Cd164 Ago2 Pex39 Eef1g Ctdnep1 Bcl2l11 B330016D10Rik Slfn1
Rubcnl Sec31b Snx22 1700016L04Rik Hmgb1 Ddx20 Tom1l2 Clip2 Tbc1d10a Cdc50c Cfap46 Or2ag2b Cdk9 Mfhas1 Zfp692 Fam43a Ap1m2 Cacna1s Thbd Tescl Mrpl58 Gm13003 Myo5a Ahdc1 Bpi
Niban1 Arid2 Lmod3 Tnnt3 Rgcc Elf3 Mir129-1 Gm16793 Mir27a Tnfrsf11a Srsf9 Uqcr11 Mical2 Tmem198 Ankle1 Secisbp2 Nemp1 Ephb3 Hnrnpul1 A930015D03Rik Gatad1 Vav2 Oasl1 Gm17455 Pcbp1
Grk5 Vsir Adra1b Mrps34 Thbs3 Zkscan1 Synj2 Phlda1 Hoxc5 Itgb6 Ppp1r14a Cdc42ep2 9330151L19Rik Tmem221 Btbd16 Cpne1 Katnbl1 Camk2d Cd276 4632415L05Rik S1pr1 Rhof LOC100503496 App Napepld
Tmco1 D330023K18Rik Col23a1 Fryl Pcgf1 Ddias BC035044 A230108P19Rik Sfpq Shank1 Nedd4l Rbpms Slco2b1 1700047G03Rik Sp140l1 MIR193 Tnfaip3 Adgre1 Eef1a1 Dtd1 9530052E02Rik Tmem268 Egln3 Mxd1 Cyb5r3
Nfkbil1 Ypel2 Calca Usp38 Tysnd1 Gtf2h2 Serpinb1a Tnni2 Bbc3 Rnase2a Mir3086 Gas7 Cdkal1 Syt8 Tha1 Icam4 Trmt10a Adora2a Akap8 Chpf Sdc3 Etv4 Pola2 Trim69 Rad51ap1
Wdr26 Ppp2r3c Cox20 Erap1 Ncald Arl1 Atad2b Tesk1 Lsr Odad3 Cad Dact1 Rnasel Rab37 Myo7a C2cd4b Tbc1d14 Rapgef1 Tmem128 Ube2m A630019I02Rik AU021063 Itch Nt5c 4930594C11Rik
Kirrel1 Xtbd1 Arrdc3 Sypl1 Bdh2 Atp1a1 Efna1 Nlrx1 Taar9 Rad9a Stat3 Rac1 Rrp9 Trp53i11 Ankrd40 Atf3 Kynu Kctd12 Prkag2os1 Ggnbp2 Saa3 4833412C05Rik Plxdc1 Imp4 Deptor
Ing4 Klf10 Sf3b4 Pcid2 Enc1 Gh Ctsg Cd40 B230206H07Rik Gm5468 Coa7 Lrp1 Nup153 Tmem82 Dcaf17 Csdc2 Ifitm3 Arrb2 Etv5 Trip10 Tm4sf5 Bcl6 Tmem69 Mrpl52 Gm6644
Poglut2 Cd81 Smchd1 Mir449c 6820431F20Rik Ehbp1l1 Cebpb Nol4l Atad5 AIM1 Tex48 Tmsb15b2 Lactbl1 1700016P04Rik Top1mt Azin1 Mir294 Atg16l1 Ptpn6 Plekha2 Cep95 Runx1 Aip Cstdc2 Zfp345
Med23 Rnf150 Gm5082 Or51m1 Adamts16 Lrch1 Slc17a7 Ptger3 Cxcl12 Ppdpf Tomm40l Bcl2a1a 1700034H15Rik Chd9 Hnrnpd S100a7a Ptpa Suox Ccr4 Rhbdf2 Mycl Cbx4 Rbm46os Dll4 Npr2
Dnaaf2 Bicdl2 Kat6a Ctu2 Tle3 Bcl2l1 Pisd-ps3 Mir92b Inhba Timp2 Dusp2 Trnt1 Mir615 Tk1 Chmp1b2 Zfp638 Slfnlnc Tprg1l AA543186 Apoa1 Arrdc2 Pex26 Egr2 Zfat Eldr
Mir3065 Mllt3 Zfp319 Fam222a Gart Ly75 Nopchap1 Fam151b Ccin Clec2d Rgs3 Mlf2 Akr1b1 Rbm12 Hcfc1 Gng2 Snx15 Afmid 4632427E13Rik Otos Bcas1os2 H3c1 Tmprss9 Elp5 Inafm2
Chrnb4 Plxnd1 Gdf5 Mcidas Pex10 Slc43a2 Mettl21a Rnu11 Srsf2 Myo1h Gpr107 Atp5f1a Gimap3 Megf10 Wnt11 Slc16a1 Dusp1 Irgq Kif23 Fimp1 Rph3a Iscu Aox1 Hif1a Tmem270
Rpp30 Camk1d Socs3 Mettl8 Ffar1 Fuca1 Upk2 Arf5 Tns1 Lsm4 Tbc1d21 Plcl1 Mir1893 Eid2b Hes2 Abr Tmem87b Tmem242 Gas2l1 Suco Ccng2 Gdf15 Mir130a Mad2l1 Ap5s1
BC025920 Cpeb3 Slc12a3 Rab11fip4os1 Ube2l3 Ap2a2 Mrpl38 Gcdh Xist Mir760 1700048M11Rik Setd2 Snrnp35 Ppm1m Suds3 Rbpjl Tamm41 Ddhd1 Plk2 Ddx24 Batf 2700049A03Rik Ceacam2 Drc8 Epb41l4b
Ankrd44 Mob3b 4930524O08Rik Plekhg2 Nfkbia Tkfc Nsfl1c Mgat5 Nyap1 Icosl Pheta1 Map2k5 Tmem176b Slc16a11 Slfn10 Comtd1 Ppifos Ctdsp1 Map3k5 Sf3b1 AU022754 BC026585 Hivep1 Son Synpo2
Pcdhga12 Ldlrad4 Meltf Ccdc110

Set: ZC3H11A CH12.LX mm9
